Foot-and-mouth disease virus O: curated Gene Ontology annotations
Source: UniProt-GOA
Evidence codes: EXP inferred from experiment; IDA direct assay; IPI physical interaction; ISS sequence or structural similarity

host cell cytoplasm (cellular component, GO:0030430)
- P03305 (Genome polyprotein): located in, EXP PMID:24352458; located in, EXP PMID:29536193; located in, EXP PMID:17881445

host cell endoplasmic reticulum membrane (cellular component, GO:0044167)
- P03305: located in, EXP PMID:25946195; located in, EXP PMID:25275544

host cell nucleus (cellular component, GO:0042025)
- P03305: is active in, IDA PMID:31445188; located in, EXP PMID:23886493; located in, EXP PMID:17881445

ISG15-specific peptidase activity (molecular function, GO:0019785)
- P03305: enables, IDA PMID:29463763

molecular adaptor activity (molecular function, GO:0060090)
- P03305: enables, IDA (part of symbiont-mediated suppression of host type I interferon-mediated signaling pathway; occurs in host cell nucleus; has input UniProtKB:Q9NY93; directly positively regulates protein sequestering activity) PMID:31445188

protein binding (molecular function, GO:0005515)
- Q8UZC1 (Genome polyprotein): enables, IPI with UniProtKB:Q4A1L4 PMID:22933281; enables, IPI with UniProtKB:Q4A1L4 PMID:23576498

ribonucleoside triphosphate phosphatase activity (molecular function, GO:0017111)
- P03305: enables, EXP PMID:20507978

positive stranded viral RNA replication (biological process, GO:0039690)
- P03305: involved in, ISS

proteolysis (biological process, GO:0006508)
- P03305: involved in, IDA PMID:29463763

symbiont-mediated activation of host autophagy (biological process, GO:0039520)
- P03305: involved in, IDA PMID:22993157

symbiont-mediated perturbation of host ubiquitin-like protein modification (biological process, GO:0039648)
- P03305: involved in, IDA PMID:21307201

symbiont-mediated suppression of host ISG15-protein conjugation (biological process, GO:0039579)
- P03305: involved in, IDA PMID:29463763

symbiont-mediated suppression of host NF-kappaB cascade (biological process, GO:0085034)
- P03305: involved in, IDA PMID:17881445

symbiont-mediated suppression of host translation initiation (biological process, GO:0039606)
- P03305: involved in, IDA PMID:11034318

symbiont-mediated suppression of host type I interferon-mediated signaling pathway (biological process, GO:0039502)
- P03305: involved in, IDA PMID:31445188; involved in, IDA PMID:17881445
